# response to antibiotic

Organism: Homo sapiens
Source: miEAA, miRPathDB GO Biological process mature

microRNAs (41):
hsa-miR-26a-5p hsa-miR-125b-5p hsa-miR-425-5p hsa-miR-29c-3p hsa-let-7c-5p hsa-miR-34a-5p hsa-miR-30a-5p hsa-miR-138-5p hsa-miR-9-5p hsa-miR-1179 hsa-miR-96-5p hsa-miR-140-5p hsa-miR-126-3p hsa-miR-182-5p hsa-miR-34c-5p hsa-miR-221-3p hsa-miR-124-3p hsa-miR-200a-3p hsa-miR-146a-5p hsa-miR-29b-3p hsa-miR-200c-3p hsa-miR-6074 hsa-miR-200b-3p hsa-miR-33a-5p hsa-miR-92a-1-5p
hsa-miR-222-3p hsa-miR-125a-5p hsa-miR-27a-3p hsa-miR-143-3p hsa-miR-135a-5p hsa-miR-155-5p hsa-miR-29a-3p hsa-miR-429 hsa-miR-206 hsa-miR-23b-3p hsa-miR-152-3p hsa-miR-153-3p hsa-miR-296-3p hsa-miR-133b hsa-miR-101-3p hsa-miR-223-3p
